regulation of exit from mitosis
Macaca mulatta, Gene Ontology annotations

Any process involved in the progression from anaphase/telophase to G1 that is associated with a conversion from high to low mitotic CDK activity.

Identifier: GO:0007096
Parent terms: is a regulation of mitotic cell cycle phase transition
Regulates: regulates exit from mitosis
Child terms with annotated genes: negative regulation of exit from mitosis (1)
Aspect: biological process
Evidence codes: IBA biological aspect of ancestor; IEA electronic annotation

Genes annotated directly (5):
- CDC14A (cell division cycle 14A): involved in, IBA
- MAD2L1BP (MAD2L1 binding protein): involved in, IEA
- ZW10 (zw10 kinetochore protein): involved in, IEA
- CDC14C (cell division cycle 14C): involved in, IBA
- CDC14B (cell division cycle 14B): involved in, IBA

Further genes annotated to more specific terms (1):
- RGCC (regulator of cell cycle)
